microRNA set: REV1
Species: Homo sapiens
Database: miEAA, miRTarBase mature

microRNAs (9):
- hsa-miR-106b-5p
- hsa-miR-155-5p
- hsa-miR-17-5p
- hsa-miR-20a-5p
- hsa-miR-20b-5p
- hsa-miR-21-5p
- hsa-miR-519d-3p
- hsa-miR-93-5p
- hsa-miR-96-5p
